Organism: Homo sapiens
Source: miEAA, miRTarBase mature

microRNAs (15):
hsa-miR-1299 hsa-miR-3120-3p hsa-miR-3145-3p hsa-miR-329-3p hsa-miR-3613-3p hsa-miR-362-3p hsa-miR-3941 hsa-miR-4261 hsa-miR-4789-3p hsa-miR-545-3p hsa-miR-548p hsa-miR-603 hsa-miR-6128 hsa-miR-8485 hsa-miR-875-3p

microRNA set: NDRG4
